Gene list: negative regulation of protein phosphorylation (GO:0001933)
Species: Caenorhabditis elegans
Database: WormEnrichr library Coexpression Predicted GO Biological Process 2018
Set type: genes predicted for the term from their co-expression with genes already linked to it

Genes (200):
aak-1, aap-1, abi-1, acly-2, aka-1, ama-1, ani-2, apc-17, atm-1, atx-2, C01F1.6, C32D5.11, catp-6, cdc-48.1, cdk-12, ced-3, cgh-1, chc-1, chin-1, chl-1, cin-4, clk-2, cls-2, cmtr-1, cpar-1,
cpb-3, cpg-1, cpg-2, cye-1, cyld-1, cyp-31A2, cyp-31A3, dab-1, daf-2, dagl-2, daz-1, dhhc-8, dna-2, dog-1, efa-6, egl-27, elli-1, F22G12.4, F26F2.7, F30F8.10, F52C6.3, fcho-1, fzr-1, gei-17, gex-3,
gfat-1, gfat-2, gla-3, gld-1, gld-3, gld-4, glh-2, glo-2, glp-1, gon-14, gpa-16, gpd-1, gpd-4, him-6, hmg-12, hmp-2, hop-1, hpo-9, hrde-1, hsp-90, hxk-1, ikke-1, ima-2, ints-2, inx-22,
K12D12.5, kca-1, kin-4, klp-18, klp-19, klp-7, lat-1, lem-2, lem-3, lem-4, let-711, let-99, lin-13, lin-36, lin-41, lin-45, lip-1, lst-4, M04F3.5, marc-3, max-2, meg-1, meg-2, mel-11, mes-1,
mex-1, mex-5, mre-11, mrp-4, mrp-7, msh-6, mtm-6, mut-7, nfx-1, nhl-2, nmy-2, nos-1, nos-3, npp-14, npp-21, npp-7, npp-9, nprl-3, nprt-1, ntl-2.2, oma-2, pad-1, par-3, par-4, pcf-11,
pgap-1, phkb-1, pigw-1, pitr-1, plk-2, pms-2, pole-1, prg-1, psme-4, ptr-2, puf-3, puf-5, puf-6, pup-2, pygl-1, rin-1, rme-2, rml-1, rnp-8, rtcb-1, rtel-1, samp-1, sec-16A.1, sel-5, sep-1,
set-9, sinh-1, sip-1, skn-1, slfl-5, snf-6, snpc-1.2, snrp-200, spd-1, spe-39, spn-4, spr-5, sqv-2, sqv-5, srgp-1, such-1, sumv-2, sun-1, sur-2, T26A8.4, taf-6.2, tat-3, tbc-20, tol-1, top-3A,
top-3B, uba-1, unc-34, unc-40, unc-71, vab-1, vacl-14, vep-1, vps-15, vps-35, wago-4, wee-1.3, wip-1, wrn-1, wve-1, xpc-1, xpf-1, Y57A10A.31, zif-1, zipt-7.1, ZK973.1, zwl-1, zyg-11, zyg-8, zyg-9
